positive regulation of amino acid transport
Macaca mulatta, Gene Ontology annotations

Any process that activates, maintains or increases the frequency, rate or extent of the directed movement of amino acids into, out of or within a cell, or between cells, by means of some agent such as a transporter or pore.

Identifier: GO:0051957
Synonyms: positive regulation of amino acid transmembrane transport; up regulation of amino acid transport; up-regulation of amino acid transport; upregulation of amino acid transport
Parent terms: is a positive regulation of amine transport; is a regulation of amino acid transport
Regulates: positively regulates amino acid transport
Child terms with annotated genes: positive regulation of L-glutamate import across plasma membrane (1); positive regulation of proline import across plasma membrane (2)
Aspect: biological process
Evidence codes: IBA biological aspect of ancestor; IEA electronic annotation

Genes annotated directly (2):
- ACE2 (angiotensin converting enzyme 2): involved in, IEA
- CLTRN (collectrin, amino acid transport regulator): involved in, IBA

Further genes annotated to more specific terms (1):
- SLC17A8 (solute carrier family 17 member 8)
